VPS13C (Homo sapiens): relations recorded in MSigDB transcription factor motif sets

VPS13C has its expression controlled by CEBPB; GTF2A1; GTF2A2; MAZ; NRF1.